Term: neuronal ceroid lipofuscinosis 4
Species: Homo sapiens
Database: DISEASES (Jensen lab), knowledge channel; confidence from 1 to 5
Description: A neuronal ceroid lipofuscinosis that is characterized by autosomal dominant inheritance, onset of symptoms (psychiatric manifestations, seizures, cerebellar ataxia, and cognitive decline) in adulthood and has material basis in heterozygous mutation in the DNAJC5 gene on chromosome 20q13.
Identifier: DOID:0110720
Synonyms: autosomal dominant neuronal ceroid lipofuscinosis 4B; autosomal dominant neuronal ceroid lipofuscinosis 4B (Kufs type); CEROID LIPOFUSCINOSIS, NEURONAL, 4 (KUFS TYPE); CLN4B; CLN4B disease; DNAJC5-RELATED DISORDER
Parent terms: is a autosomal dominant disease; is a neuronal ceroid lipofuscinosis

Genes annotated directly (1):
- DNAJC5 (DnaJ heat shock protein family (Hsp40) member C5): confidence 5, MedlinePlus
